# intracellular potassium ion homeostasis

Organism: Canis lupus familiaris
Source: Gene Ontology annotations
Aspect: biological process
Evidence codes: IBA biological aspect of ancestor; IEA electronic annotation; ISA sequence alignment

A homeostatic process involved in the maintenance of a steady state level of potassium ions within a cell.

Genes annotated directly (3):
- ATP4A (ATPase H+/K+ transporting subunit alpha): involved in, IEA; IBA
- KCNMA1 (potassium calcium-activated channel subfamily M alpha 1): involved in, IEA; ISA PMID:8973172
- ATP1A1 (ATPase Na+/K+ transporting subunit alpha 1): involved in, IEA; IBA

Genes annotated directly: involved in, IBA; IEA (4):
ATP12A ATP1B1 ATP1B3 ATP4B

Genes annotated directly: involved in, IEA (5):
PRKACA, ATP1A3, KCNJ13, ATP1B2, ATP1A2

Identifier: GO:0030007
Synonyms: cellular potassium ion homeostasis
Parent terms: is a intracellular monoatomic cation homeostasis; is a potassium ion homeostasis
